Gene set: adrenal overactivity
Species: Homo sapiens
Database: Harmonizome dataset HPO Gene-Disease Associations
Description: Cortisol is the main member of the glucocorticoid family in humans and together with aldosterone is one of the main secretions of the adrenal cortex. (Human Phenotype Ontology, HP_0002717)
Link: http://compbio.charite.de/hpoweb/showterm?id=HP:0002717
Set type: phenotype
Association: gene-phenotype associations by mapping disease genes to disease phenotypes
Measurement: association by data aggregation

Genes (30):
AIRE, ARMC5, BSND, CDKN1A, CDKN1B, CDKN2B, CDKN2C, CLCNKA, CLCNKB, CYP11A1, CYP11B1, GIP, GNAS, KCNJ1, KCNJ10, KCNJ5, MEN1, NR3C2, OCRL, PDE11A, PDE8B, PRKACA, PRKAR1A, RET, SCNN1A,
SCNN1B, SCNN1G, SLC12A1, SLC26A3, TNXB
